Disease: autosomal recessive cutis laxa type IIA
Species: Rattus norvegicus
Database: Alliance of Genome Resources disease annotations
Description: An autosomal recessive cutis laxa type II classic type that has material basis in homozygous or compound heterozygous mutations in the ATP6V0A2 gene on chromosome 12q24.
Identifier: DOID:0070134
Synonyms: ARCL2; ARCL2A; cutis laxa, Debre type; Cutis Laxa With Bone Dystrophy; CUTIS LAXA WITH CONGENITAL DISORDER OF GLYCOSYLATION; Cutis Laxa With Growth And Developmental Delay
Parent terms: is a autosomal recessive cutis laxa type II classic type
Evidence codes: IEA electronic annotation

Associated genes (1):
- Atp6v0a2 (ATPase H+ transporting V0 subunit a2): implicated via orthology, IEA based on ATP6V0A2 (Hsa)
